Graft vs Host Disease
Homo sapiens, Harmonizome dataset CTD Gene-Disease Associations

Link: http://ctdbase.org/detail.go?type=disease&acc=MESH:D006086
Set type: disease
Association: gene-disease associations by manual literature curation
Measurement: association by literature curation

Genes (83):
- UGT2B17 (UDP glucuronosyltransferase family 2 member B17)
- CTLA4 (cytotoxic T-lymphocyte associated protein 4)
- IFNG (interferon gamma)
- IL17A (interleukin 17A)
- MTHFR (methylenetetrahydrofolate reductase)
- IL4 (interleukin 4)
- ABCB1 (ATP binding cassette subfamily B member 1)
- TNF (tumor necrosis factor)
- MUCL1 (mucin like 1)
- LTF (lactotransferrin)
- IL5 (interleukin 5)
- IL2 (interleukin 2)
- TGFB1 (transforming growth factor beta 1)
- CXCL10 (C-X-C motif chemokine ligand 10)
- DUSP10 (dual specificity phosphatase 10)
- IL6 (interleukin 6)
- GTPBP4 (GTP binding protein 4)
- IL10 (interleukin 10)
- BCL2 (BCL2 apoptosis regulator)
- GATA3 (GATA binding protein 3)
- CDKN1B (cyclin dependent kinase inhibitor 1B)
- FOXO1 (forkhead box O1)
- IL18 (interleukin 18)
- GBP1 (guanylate binding protein 1)
- FAS (Fas cell surface death receptor)
- FASLG (Fas ligand)
- TAFA5 (TAFA chemokine like family member 5)
- NOS2 (nitric oxide synthase 2)
- VEGFA (vascular endothelial growth factor A)
- RPS6 (ribosomal protein S6)
- FMO2 (flavin containing dimethylaniline monoxygenase 2)
- IL3 (interleukin 3)
- AKT1 (AKT serine/threonine kinase 1)
- IL15RA (interleukin 15 receptor subunit alpha)
- CYP3A4 (cytochrome P450 family 3 subfamily A member 4)
- IL12A (interleukin 12A)
- GSK3B (glycogen synthase kinase 3 beta)
- IL1B (interleukin 1 beta)
- C3 (complement C3)
- ARHGAP45 (Rho GTPase activating protein 45)
- LIAS (lipoic acid synthetase)
- ICAM1 (intercellular adhesion molecule 1)
- SELL (selectin L)
- RELA (RELA proto-oncogene, NF-kB subunit)
- KIFAP3 (kinesin associated protein 3)
- RELB (RELB proto-oncogene, NF-kB subunit)
- MAPK1 (mitogen-activated protein kinase 1)
- VCAM1 (vascular cell adhesion molecule 1)
- KLF5 (KLF transcription factor 5)
- CASP3 (caspase 3)
- IGFBP3 (insulin like growth factor binding protein 3)
- CD68 (CD68 molecule)
- GRN (granulin precursor)
- CSF1 (colony stimulating factor 1)
- PDCD4 (programmed cell death 4)
- STAT3 (signal transducer and activator of transcription 3)
- PKP4 (plakophilin 4)
- BAX (BCL2 associated X, apoptosis regulator)
- ABCG2 (ATP binding cassette subfamily G member 2 (JR blood group))
- PRLR (prolactin receptor)
- IL2RG (interleukin 2 receptor subunit gamma)
- FKBP5 (FKBP prolyl isomerase 5)
- MAPK8 (mitogen-activated protein kinase 8)
- IGFBP5 (insulin like growth factor binding protein 5)
- CCNA2 (cyclin A2)
- S100A9 (S100 calcium binding protein A9)
- NFATC3 (nuclear factor of activated T cells 3)
- SLC22A13 (solute carrier family 22 member 13)
- CALR (calreticulin)
- IL12B (interleukin 12B)
- CLDN7 (claudin 7)
- TNFSF11 (TNF superfamily member 11)
- FCER1G (Fc epsilon receptor Ig)
- PLA1A (phospholipase A1 member A)
- IL6R (interleukin 6 receptor)
- SERINC3 (serine incorporator 3)
- BCL2L1 (BCL2 like 1)
- RAC1 (Rac family small GTPase 1)
- GUCA2A (guanylate cyclase activator 2A)
- CXCL8 (C-X-C motif chemokine ligand 8)
- CYP3A5 (cytochrome P450 family 3 subfamily A member 5)
- RRM2 (ribonucleotide reductase regulatory subunit M2)
- MAPK3 (mitogen-activated protein kinase 3)
